muscular system
Caenorhabditis elegans, WormBase anatomy annotations

the organ system that allows the animal move, includes all muscles.

Identifier: WBbt:0005737
Parent terms: is a Organ system
Child terms with annotated genes: muscle cell (6332); hmc (3525); GLR (1358); body wall musculature (3583)
Further genes annotated only to more specific terms: 8990

Genes expressed here (3):
- ama-1 (DNA-directed RNA polymerase II subunit RPB1): WBPaper00041419
- mml-1 (BHLH domain-containing protein;Protein WBSCR14 homolog): WBPaper00041419
- rcat-1 (C2H2-type domain-containing protein): WBPaper00041419
